cell division site
Candida albicans SC5314, Gene Ontology annotations

The eventual plane of cell division (also known as cell cleavage or cytokinesis) in a dividing cell. In Eukaryotes, the cleavage apparatus, composed of septin structures and the actomyosin contractile ring, forms along this plane, and the mitotic, or meiotic, spindle is aligned perpendicular to the division plane. In bacteria, the cell division site is generally located at mid-cell and is the site at which the cytoskeletal structure, the Z-ring, assembles.

Identifier: GO:0032153
Synonyms: cell division plane
Parent terms: is a cellular anatomical structure
Child terms with annotated genes: cellular bud neck septin structure (5); equatorial microtubule organizing center (3); division septum (22); actomyosin contractile ring (30); medial cortex (32); cleavage furrow (6); cleavage apparatus septin structure (5); medial membrane band (3)
Aspect: cellular component
Evidence codes: IBA biological aspect of ancestor; IEA electronic annotation

Genes annotated directly: located in, IEA (55):
ARP3, BEM1, BMH1, BUD6, CAALFM_C103470CA, CAALFM_C104200CA, CAALFM_C105120WA, CAALFM_C113690CA, CAALFM_C208160CA, CAALFM_C208960CA, CAALFM_C300170CA, CAALFM_C401950WA, CAALFM_C703480WA, CAS4, CBK1, CDC14, CDC24, CDC42, CMD1, CMP1, CNB1, CST20, CTA3, DBF2, DNM1,
GAP1, GAP2, GIM5, GSC1, HRR25, HST7, MOB1, MOB2, MSS4, MYO1, MYO2, MYO5, PHR2, PTR22, RAS1, RCY1, RHO2, RHO3, RTS1, SAC6, SEC10, SEC14, SEC6, SEC8, SKY1,
SOG2, SSO2, STE11, TEP1, TPM2

Genes annotated directly: located in, IEA | is active in, IBA (6):
CAALFM_C600260WA, CAALFM_CR07190WA, HOF1, RGA2, RGD1, RGD3

Genes annotated directly: is active in, IBA (13):
- CAALFM_C106420CA (uncharacterized protein)
- CAALFM_C400420CA (uncharacterized protein)
- CDC10 (septin)
- CDC11 (septin)
- CDC12 (septin)
- CDC3 (septin)
- RIM9 (Rim9p)
- ROM2 (Rho family guanine nucleotide exchange factor)
- SEP7 (septin)
- SPR28 (Spr28p)
- SPR3 (septin)
- SRD1 (Srd1p)
- TUS1 (Rho family guanine nucleotide exchange factor)

Further genes annotated to more specific terms (37):
- ARP2 (actin-related protein 2)
- CKA1 (casein kinase 2 catalytic subunit)
- KIN2 (serine/threonine protein kinase)
- BNI1 (formin)
- RVS161 (amphiphysin-like protein)
- CRN1 (Crn1p)
- IQG1 (Iqg1p)
- LRG1 (Lrg1p)
- RHO1 (Rho family GTPase)
- XOG1 (glucan 1,3-beta-glucosidase)
- RVS162 (Rvs162p)
- ENG1 (endo-1,3(4)-beta-glucanase)
- CAALFM_C106700WA (uncharacterized protein)
- ARC18 (Arc18p)
- SEC2 (guanine nucleotide exchange factor)
- WAL1 (actin-binding protein)
- FLC2 (flavin adenine dinucleotide transporter)
- MKK2 (mitogen-activated protein kinase kinase)
- PKC1 (protein kinase C)
- TUB4 (gamma-tubulin)
- MLC1 (Mlc1p)
- SPC98 (Spc98p)
- RVS167 (amphiphysin)
- ACT1 (actin)
- SPA2 (Spa2p)
- SAC7 (Sac7p)
- COF1 (cofilin)
- CAALFM_C207640WA (uncharacterized protein)
- SPC97
- PFY1 (profilin)
- BNR1 (Bnr1p)
- INT1 (Int1p)
- YPT31 (Rab family GTPase)
- TPD3 (protein phosphatase 2A structural subunit)
- CAALFM_C108840WA (uncharacterized protein)
- SRV2 (adenylate cyclase-binding protein)
- GIN4 (protein kinase)
